positive regulation of epithelial cell proliferation
Caenorhabditis elegans, Gene Ontology annotations

Any process that activates or increases the rate or extent of epithelial cell proliferation.

Identifier: GO:0050679
Synonyms: up regulation of epithelial cell proliferation; up-regulation of epithelial cell proliferation; upregulation of epithelial cell proliferation
Parent terms: is a positive regulation of cell population proliferation; is a regulation of epithelial cell proliferation
Regulates: positively regulates epithelial cell proliferation
Aspect: biological process
Evidence codes: IBA biological aspect of ancestor; IMP mutant phenotype

Genes annotated directly (2):
- mab-5 (Homeobox protein mab-5): involved in, IMP PMID:8625851
- let-23 (Receptor tyrosine-protein kinase let-23;receptor protein-tyrosine kinase): involved in, IBA
